Organism: Bos taurus
Source: Gene Ontology annotations
Aspect: molecular function
Evidence codes: IBA biological aspect of ancestor; IEA electronic annotation; ISS sequence or structural similarity

Genes annotated directly (3):
- SDSL (serine dehydratase like): enables, IEA
- SRR (serine racemase): enables, IEA; ISS; IBA
- SDS (serine dehydratase): enables, IEA; IBA; ISS

GO term: L-serine ammonia-lyase activity
Catalysis of the reaction: L-serine = pyruvate + NH4+.
Identifier: GO:0003941
Synonyms: L-serine deaminase activity; L-serine hydro-lyase (deaminating) activity
Parent terms: is a ammonia-lyase activity
